ZC3H3
Homo sapiens, Enrichr library BioPlex 2017

Set type: proteins that physically interact with the named protein or belong to its complex
Resource: http://bioplex.hms.harvard.edu/

Genes (62):
- AHCYL1 (adenosylhomocysteinase like 1)
- AHCYL2 (adenosylhomocysteinase like 2)
- ANKHD1 (ankyrin repeat and KH domain containing 1)
- ANKHD1-EIF4EBP3 (ANKHD1-EIF4EBP3 readthrough)
- ANKRD17 (ankyrin repeat domain 17)
- APOBEC3D (apolipoprotein B mRNA editing enzyme catalytic subunit 3D)
- APP (amyloid beta precursor protein)
- BRIX1 (biogenesis of ribosomes BRX1)
- CACNG5 (calcium voltage-gated channel auxiliary subunit gamma 5)
- CTDSP2 (CTD small phosphatase 2)
- DAP3 (death associated protein 3)
- DDX21 (DExD-box helicase 21)
- DKC1 (dyskerin pseudouridine synthase 1)
- FASTKD2 (FASTK mitochondrial RNA regulator 2)
- GNL2 (G protein nucleolar 2)
- GTPBP4 (GTP binding protein 4)
- H1-1 (H1.1 linker histone, cluster member)
- H1-2 (H1.2 linker histone, cluster member)
- H2AC21 (H2A clustered histone 21)
- IKZF5 (IKAROS family zinc finger 5)
- LARP1 (La ribonucleoprotein 1, translational regulator)
- LARP1B (La ribonucleoprotein 1B)
- LTBR (lymphotoxin beta receptor)
- MALSU1 (mitochondrial assembly of ribosomal large subunit 1)
- MOV10 (Mov10 RNA helicase)
- MRPL13 (mitochondrial ribosomal protein L13)
- MRPL19 (mitochondrial ribosomal protein L19)
- MRPL32 (mitochondrial ribosomal protein L32)
- MRPL34 (mitochondrial ribosomal protein L34)
- MRPS10 (mitochondrial ribosomal protein S10)
- MRPS33 (mitochondrial ribosomal protein S33)
- MRPS35 (mitochondrial ribosomal protein S35)
- MRPS5 (mitochondrial ribosomal protein S5)
- MRPS9 (mitochondrial ribosomal protein S9)
- MTERF3 (mitochondrial transcription termination factor 3)
- NGRN (neugrin, neurite outgrowth associated)
- NKAPD1 (NKAP domain containing 1)
- NMNAT1 (nicotinamide nucleotide adenylyltransferase 1)
- PABPC3 (poly(A) binding protein cytoplasmic 3)
- PPAN-P2RY11 (PPAN-P2RY11 readthrough)
- PTCD1 (pentatricopeptide repeat domain 1)
- PTCD3 (pentatricopeptide repeat domain 3)
- PUM3 (pumilio RNA binding family member 3)
- RAB3IP (RAB3A interacting protein)
- RBM19 (RNA binding motif protein 19)
- RBM28 (RNA binding motif protein 28)
- RBM34 (RNA binding motif protein 34)
- RPF1 (ribosome production factor 1 homolog)
- RPF2 (ribosome production factor 2 homolog)
- RPL10A (ribosomal protein L10a)
- RPL26L1 (ribosomal protein L26 like 1)
- RPL32 (ribosomal protein L32)
- RPL36AL (ribosomal protein L36a like)
- SRSF1 (serine and arginine rich splicing factor 1)
- TMEM102 (transmembrane protein 102)
- TRUB2 (TruB pseudouridine synthase family member 2)
- UPF1 (UPF1 RNA helicase and ATPase)
- YARS2 (tyrosyl-tRNA synthetase 2)
- ZC3H8 (zinc finger CCCH-type containing 8)
- ZCCHC9 (zinc finger CCHC-type containing 9)
- ZNF70 (zinc finger protein 70)
- ZNRD2 (zinc ribbon domain containing 2)
